# anatomical structure morphogenesis

Organism: Sus scrofa
Source: Gene Ontology annotations
Aspect: biological process
Further genes annotated only to more specific terms: 899
Evidence codes: IBA biological aspect of ancestor; IEA electronic annotation

The process in which anatomical structures are generated and organized. Morphogenesis pertains to the creation of form.

Genes annotated directly: involved in, IEA (32):
- CDC42 (cell division cycle 42)
- COL18A1 (collagen type XVIII alpha 1 chain)
- COL6A1 (collagen type VI alpha 1 chain)
- CSF1R (colony stimulating factor 1 receptor)
- DCHS1 (dachsous cadherin-related 1)
- FGF3 (fibroblast growth factor 3)
- FZD3 (frizzled class receptor 3)
- GLI1 (GLI family zinc finger 1)
- GLI2 (GLI family zinc finger 2)
- GLI3 (GLI family zinc finger 3)
- HEY1 (hes related family bHLH transcription factor with YRPW motif 1)
- HEY2 (hes related family bHLH transcription factor with YRPW motif 2)
- HEYL (hes related family bHLH transcription factor with YRPW motif like)
- HOXA1 (homeobox A1)
- ILK (integrin linked kinase)
- LHX1 (LIM homeobox 1)
- LRP5 (LDL receptor related protein 5)
- LRRK2 (leucine rich repeat kinase 2)
- MMP14 (matrix metallopeptidase 14)
- PAX3 (paired box 3)
- PAX6 (paired box 6)
- PAX7 (paired box 7)
- PTPRJ (protein tyrosine phosphatase receptor type J)
- RAB23 (RAB23, member RAS oncogene family)
- SCML2 (Scm polycomb group protein like 2)
- STK4 (serine/threonine kinase 4)
- TBX1 (T-box transcription factor 1)
- TBX10 (T-box transcription factor 10)
- TBX6 (T-box transcription factor 6)
- TGFB2 (transforming growth factor beta 2)
- TTC8 (tetratricopeptide repeat domain 8)
- WNT3 (Wnt family member 3)

Genes annotated directly: involved in, IBA (32):
- ANKRD11 (ankyrin repeat domain containing 11)
- ARMC5 (armadillo repeat containing 5)
- ATOH8 (atonal bHLH transcription factor 8)
- FOXA1 (forkhead box A1)
- FOXA2 (forkhead box A2)
- FOXA3 (forkhead box A3)
- FOXB1 (forkhead box B1)
- FOXB2 (forkhead box B2)
- FOXC1 (forkhead box C1)
- FOXC2 (forkhead box C2)
- FOXD1 (forkhead box D1)
- FOXD2 (forkhead box D2)
- FOXD3 (forkhead box D3)
- FOXD4 (forkhead box D4)
- FOXE1 (forkhead box E1)
- FOXE3 (forkhead box E3)
- FOXI1 (forkhead box I1)
- FOXI2 (forkhead box I2)
- FOXI3 (forkhead box I3)
- FOXL1 (forkhead box L1)
- FOXL2 (forkhead box L2)
- FOXL3 (forkhead box L3)
- FOXQ1 (forkhead box Q1)
- FOXS1 (forkhead box S1)
- PITX2 (paired like homeodomain 2)
- PITX3 (paired like homeodomain 3)
- SMAD3 (SMAD family member 3)
- SMAD4 (SMAD family member 4)
- SMAD5 (SMAD family member 5)
- SMAD6 (SMAD family member 6)
- SMAD7 (SMAD family member 7)
- SMAD9 (SMAD family member 9)

Identifier: GO:0009653
Synonyms: anatomical structure organization; morphogenesis
Parent terms: is a developmental process; part of anatomical structure development
Child terms with annotated genes: cell morphogenesis (322); morphogenesis of a branching structure (37); lymphangiogenesis (6); lens morphogenesis in camera-type eye (10); cardiogenic plate morphogenesis (1); membranous septum morphogenesis (1); outflow tract morphogenesis (40); endocardium morphogenesis (2); heart valve morphogenesis (33); cardiac chamber morphogenesis (60); establishment of tissue polarity (5); hindgut morphogenesis (1); post-embryonic animal morphogenesis (1); animal organ morphogenesis (324); body morphogenesis (16); central nervous system morphogenesis (4); hindbrain morphogenesis (12); cerebellum morphogenesis (12); rhombomere morphogenesis (1); cranial nerve morphogenesis (12); cerebellar granular layer morphogenesis (3); cerebellar molecular layer morphogenesis (2); cerebellar Purkinje cell layer morphogenesis (6); cerebellar cortex morphogenesis (10); hair follicle morphogenesis (11); appendage morphogenesis (30); tube morphogenesis (239); ascending aorta morphogenesis (3); foramen ovale closure (1); limb joint morphogenesis (2); lymph vessel morphogenesis (8); umbilical cord morphogenesis (1); post-anal tail morphogenesis (2); anatomical structure arrangement (9); embryonic morphogenesis (198); anatomical structure formation involved in morphogenesis (384); tissue morphogenesis (216); forebrain morphogenesis (1); cell projection morphogenesis (244); anatomical structure regression (3); retina morphogenesis in camera-type eye (23); head morphogenesis (15); face morphogenesis (12); cardiac septum morphogenesis (32); developmental growth involved in morphogenesis (45); apoptotic process involved in morphogenesis (1); iris morphogenesis (4); ciliary body morphogenesis (1); fungiform papilla morphogenesis (1); retina vasculature morphogenesis in camera-type eye (5); cerebellum vasculature morphogenesis (1); trabecula morphogenesis (15); renal system vasculature morphogenesis (4); kidney vasculature morphogenesis (4); ectodermal placode morphogenesis (2); nephron morphogenesis (27); comma-shaped body morphogenesis (3); S-shaped body morphogenesis (4); glomerulus morphogenesis (4); craniofacial suture morphogenesis (5)
